GO term: detection of mechanical stimulus
Species: Caenorhabditis elegans
Database: Gene Ontology annotations
Description: The series of events by which a mechanical stimulus is received and converted into a molecular signal.
Identifier: GO:0050982
Parent terms: is a detection of external stimulus; is a detection of abiotic stimulus; is a response to mechanical stimulus
Child terms with annotated genes: detection of mechanical stimulus involved in sensory perception (11)
Aspect: biological process
Evidence codes: IBA biological aspect of ancestor

Genes annotated directly (3):
- lov-1 (Location of vulva defective 1): involved in, IBA
- pezo-1 (Piezo-type mechanosensitive ion channel component 1): involved in, IBA
- pkd-2 (Polycystin-2): involved in, IBA

Further genes annotated to more specific terms (11):
mec-1, mec-10, mec-12, mec-14, mec-15, mec-18, mec-2, mec-4, mec-6, mec-7, mec-9
